Organism: Homo sapiens
Source: DisGeNET, all sources
Class: Disease or Syndrome

Score 0.1 to 0.3 (2):
NOS2, APOL1

Score below 0.1, mostly text-mined (53):
TMPRSS11D, MSR1, SRA1, APBB3, IL10, LSAMP, LAMP3, HPR, IL6, ODC1, SERPINA1, NXT1, CDKN2B, DDOST, SARDH, DNAH8, FLNB, GAPDH, UTS2R, HLA-G, HP, PRMT1, DNAJB1, IL1A, IL1RN,
CXCL10, STT3A, SRL, TNF, USO1, GMPS, NR1I2, PEX16, SLC9A6, NXF1, MRPL28, SUB1, MCF2L, SEC14L2, SMUG1, TIMM10, TIMM9, RMDN1, RMDN3, SYBU, CMTR2, TUT1, RMDN2, PAQR7, DNAJB1P1,
STT3B, VSX2, H3P9

Disease: African Trypanosomiasis
UMLS: C0041228
